Transcription factor: NR2C2 (nuclear receptor subfamily 2 group C member 2)
Species: Homo sapiens
Database: DoRothEA
Confidence scale: A (highest, curated) to E (lowest, predicted from motifs or co-expression)

Confidence C, positive mode of regulation (88):
ACBD3, ADGRF3, AGPS, ANAPC15, ANKIB1, ANXA11, ASB8, ASXL1, ATP11A, BAZ1B, BRD9, CCDC146, CCDC51, CCDC71, CFAP61, CHMP4B, CLUH, CNOT9, CWC15, DDX42, DICER1, DUS1L, EBAG9, EHMT1, EIF3M,
FAM193B, GCC2, GCN1, GOLGB1, GPATCH8, IMPACT, KDM4D, KDM5A, KMT5A, KRIT1, LSM7, MAP3K11, MAPKAP1, MRPL20, MRPL33, MRPS28, NAA50, NDUFAF6, NDUFB7, NDUFS6, NFE2L2, NFXL1, NOL7, NR2C1, NUP107,
NUP37, PAK4, PARPBP, PCBP1, PHF12, PPIH, PRPF40A, PTAR1, RAB11FIP2, RPRD1B, RPS21, RPS3A, RPS6KC1, SAP18, SCNM1, SELENOI, SKIDA1, SMARCD2, SNRNP200, SNRPF, SPPL2B, SRCAP, TAF2, TBC1D22A, TMA7,
TMCO1, TMEM248, TNRC6A, TOMM40, TRIP13, TTC31, TTI1, TXNL1, USP37, VPS13D, WTAP, ZNF3, ZNF513
